# metal ion transmembrane transporter activity

Organism: Mus musculus
Source: Gene Ontology annotations
Aspect: molecular function
Further genes annotated only to more specific terms: 425
Evidence codes: IEA electronic annotation; ISO sequence orthology

Enables the transfer of metal ions from one side of a membrane to the other.

Genes annotated directly (2):
- Slc12a2 (solute carrier family 12, member 2): enables, ISO
- Slc39a2 (solute carrier family 39 (zinc transporter), member 2): enables, IEA; ISO

Genes annotated directly: enables, IEA (18):
- Slc39a9 (solute carrier family 39 (zinc transporter), member 9)
- Slc39a8 (solute carrier family 39 (metal ion transporter), member 8)
- Slc39a11 (solute carrier family 39 (metal ion transporter), member 11)
- Slc11a2 (solute carrier family 11 (proton-coupled divalent metal ion transporters), member 2)
- Slc39a7 (solute carrier family 39 (zinc transporter), member 7)
- Slc39a5 (solute carrier family 39 (metal ion transporter), member 5)
- Pkd2l1 (polycystic kidney disease 2-like 1)
- Tmem165 (transmembrane protein 165)
- Slc39a1 (solute carrier family 39 (zinc transporter), member 1)
- Slc39a3 (solute carrier family 39 (zinc transporter), member 3)
- Slc39a13 (solute carrier family 39 (metal ion transporter), member 13)
- Slc39a4 (solute carrier family 39 (zinc transporter), member 4)
- Slc39a12 (solute carrier family 39 (zinc transporter), member 12)
- Slc12a9 (solute carrier family 12 (potassium/chloride transporters), member 9)
- Slc39a10 (solute carrier family 39 (zinc transporter), member 10)
- Slc39a6 (solute carrier family 39 (metal ion transporter), member 6)
- Slc39a14 (solute carrier family 39 (zinc transporter), member 14)
- Slc11a1 (solute carrier family 11 (proton-coupled divalent metal ion transporters), member 1)

Identifier: GO:0046873
Parent terms: is a monoatomic cation transmembrane transporter activity
Child terms with annotated genes: potassium ion transmembrane transporter activity (161); sodium ion transmembrane transporter activity (174); calcium ion transmembrane transporter activity (141); lead ion transmembrane transporter activity (1); magnesium ion transmembrane transporter activity (20); transition metal ion transmembrane transporter activity (45); metal cation:monoatomic cation antiporter activity (43)
